GO term: polyamine catabolic process
Species: Mus musculus
Database: Gene Ontology annotations
Description: The chemical reactions and pathways resulting in the breakdown of polyamines, any organic compound containing two or more amino groups.
Identifier: GO:0006598
Synonyms: polyamine breakdown; polyamine catabolism; polyamine degradation
Parent terms: is a polyamine metabolic process; is a biogenic amine catabolic process
Child terms with annotated genes: putrescine catabolic process (2); spermidine catabolic process (2); spermine catabolic process (3)
Aspect: biological process
Evidence codes: IDA direct assay; IEA electronic annotation; ISO sequence orthology

Genes annotated directly (3):
- Sat1 (spermidine/spermine N1-acetyl transferase 1): involved in, ISO; IEA
- Paox (polyamine oxidase (exo-N4-amino)): acts upstream of or within, IDA PMID:12660232; ISO PMID:12477380 | involved in, ISO; IEA
- Smox (spermine oxidase): involved in, IEA; ISO

Further genes annotated to more specific terms (1):
Dhps
